Organism: Rattus norvegicus
Source: miEAA, GO Annotations indirect mature

microRNAs (2):
- rno-miR-327
- rno-miR-7a-5p

microRNA set: L-glutamate uniporter activity (GO:0140788)
